RICTOR
Homo sapiens, miEAA, NPInter mature

microRNAs (73):
- hsa-miR-4282
- hsa-miR-200a-3p
- hsa-miR-424-3p
- hsa-miR-1227-3p
- hsa-miR-548d-3p
- hsa-miR-96-3p
- hsa-miR-2113
- hsa-miR-200c-3p
- hsa-miR-488-3p
- hsa-miR-548j-5p
- hsa-miR-567
- hsa-miR-324-3p
- hsa-miR-203a-3p
- hsa-miR-191-3p
- hsa-miR-1322
- hsa-miR-485-3p
- hsa-miR-429
- hsa-miR-335-3p
- hsa-miR-182-3p
- hsa-miR-19b-1-5p
- hsa-miR-490-3p
- hsa-miR-877-3p
- hsa-miR-4316
- hsa-miR-4255
- hsa-miR-142-3p
- hsa-miR-548h-5p
- hsa-miR-3183
- hsa-miR-3529-5p
- hsa-miR-2114-3p
- hsa-miR-379-3p
- hsa-miR-548p
- hsa-miR-4265
- hsa-miR-219a-5p
- hsa-miR-19a-3p
- hsa-miR-3143
- hsa-miR-502-3p
- hsa-miR-218-1-3p
- hsa-miR-26b-3p
- hsa-miR-548w
- hsa-miR-548i
- hsa-miR-29a-3p
- hsa-miR-642a-5p
- hsa-miR-146a-3p
- hsa-miR-548b-3p
- hsa-miR-634
- hsa-miR-1261
- hsa-miR-31-5p
- hsa-miR-633
- hsa-miR-1913
- hsa-miR-217-5p
- hsa-miR-1224-3p
- hsa-miR-454-3p
- hsa-miR-130a-3p
- hsa-miR-141-3p
- hsa-miR-491-3p
- hsa-miR-551b-3p
- hsa-miR-559
- hsa-miR-562
- hsa-miR-3163
- hsa-miR-20a-3p
- hsa-miR-361-3p
- hsa-miR-1271-5p
- hsa-miR-200b-5p
- hsa-miR-548c-3p
- hsa-miR-340-3p
- hsa-miR-643
- hsa-miR-3170
- hsa-miR-193b-3p
- hsa-miR-548a-5p
- hsa-miR-196b-3p
- hsa-miR-130b-3p
- hsa-miR-548m
- hsa-miR-616-3p
